Gene set: abnormality of the large intestine
Species: Homo sapiens
Database: Harmonizome dataset GWASdb SNP-Phenotype Associations
Description: Any abnormality of the large intestine. (Human Phenotype Ontology, HP_0002250)
Link: http://jjwanglab.org/gwasdb/gwasdb2/gwasdb2/go_trait/HP:0002250
Set type: phenotype
Association: gene-phenotype associations by manual GWAS curation
Measurement: genetic association by data aggregation from genome-wide association and other genetic association studies

Genes (545):
NOD2 IL23R IL33R RET CSGALNACT2 RASGEF1A GFRA1 CCHCR1 ATG16L1 CARD9 KIR2DS4 IL18RAP NRG1 SLC9A4 IL18R1 ABHD1 ZMIZ1 SNX20 TACC2 GNG4 SMAD7 ABLIM1 TNFSF15 TCERG1L PUS10
MST1 APEH ANTXRL CAPN5 NKX2-3 ADARB2 MCC GJA8 UGT1A1 MED20 PEBP4 CNTN4 SORCS3 SLC9A2 GRM8 UBE2L3 SBNO2 OTUD3 LACC1 AUTS2 CARINH FCGR2A BSN INAVA IL1R1
RTEL1 SMAD3 THADA GPR65 CCNY BTNL2 IL36R NR5A2 SEMA6A GNA12 KSR1 SP140 PLCL1 IFNGR2 PTPN2 FUT2 DENND1B STAT3 ZGPAT AMT CDKAL1 LOC285626 SCAMP3 POU2AF3 TYK2
CEP43 IL10 MAML2 GSDMB BANK1 POU2AF2 ATG16L2 TTL ANKRD55 NFKB1 DAP RNASET2 TMEM258 CLN3 CACNA2D1 GCKR ERAP2 LSP1 FRMD4A PPP5C LAMA5 RSPO3 POLD3 TNFSF8 KIF21B
SCUBE1 DNMT3A ITLN1 PTGIR GPR35 ESRRG IL2RA TAP1 JAZF1 BACH2 RHPN2 PARK7 CPEB4 SCN3A CNTN5 ATXN1 ZNF365 SLC22A23 PER3 MACROD2 SORCS1 SLC22A3 ELF1 CHD9 TEX9
MLN SFMBT1 CDH1 NKD1 SLAIN2 MLPH DSCAM ZFP90 CAVIN1 SKAP2 TCF4 MYNN CYLD DAG1 IL7R IL17REL JAK2 C1orf21 CCND2 WHRN LAMC1 TCTA GREM1 NRAD1 C1orf141
OSBPL3 SLC22A4 HLA-DQB1 NOTCH1 LYRM4 RHOA TBX3 FCHSD2 NICN1 IL26 BCAS3 CD244 PSORS1C3 ADAD1 HSPA12A GRK5 TSBP1 USP4 PAK6 SLC35D1 CACNA2D3 HDAC9 APBB1IP LOC285484 BBX
CIITA TPH2 NELL1 DCBLD1 ITGA9 BSN-DT HLA-DOB TRPM3 DNAI4 CDC42SE2 WDR27 CAMK2G SYNJ2 LDLRAD3 IL3 MYH16 CALCR CARD8 SATB2 MALRD1 LINC00303 RAPGEF5 SLC51A TAB1 TMEM47
MIER1 RAPGEF6 IQCB1 ACSL6 RUFY4 ZKSCAN1 CLPB LAMB1 ZDHHC23 COL5A1 CELSR1 ZFAND4 ZBTB16 F11 CNTNAP2 CAPZB CCDC169 GPSM3 LOC728637 SMAD6 RUNX3 HCN1 CIBAR2 ANKRD44 ZNF664-FAM101A
FER1L5 XDH KLHL32 CPS1 TRAPPC9 APP PTPRJ CYRIB CXCR2 TRAIP HIKESHI MECOM RIC1 CCDC38 FOS CAMKV RALGDS IP6K1 SMTNL2 AKAP13 SUGT1P3 NCF4 GUCY1A2 FRMD5 PRIM2
FNIP1 SUPT3H TTC6 ZFPM2 CACNA1C NEDD4L MAGI1 RYR2 MAP2 EGFR ARFGEF1 SPMIP2 AIG1 MDGA2 SHLD1 GALNT1 KCNIP1 BATF IL1R2 BRD2 MUC21 PLCG2 TDRD9 EDAR MST1R
PRPF18 RADIL BMPR1B ZNF385D CHST11 ELMO1 NRXN3 FREM2 TPK1 CYP2C8 ERBB4 PXDNL ANKFN1 ADAMTSL3 PCDH9 MON1A ZNF532 COL11A2 USP45 FDPS PAX2 SLX9 AOX2P LPA RPS6KA2
KCNJ3 ALPK3 FGF12 DEUP1 CADM1 PTPRD LHPP NRG3 GRIN2B SDHAF3 ROR1 RHOU NOTCH4 ASH1L LILRA4 DZIP1 EPHB2 ARMC8 SOX5 LINC00540 COL23A1 MEMO1 DCLK1 TET2 CHSY3
RSU1 KAZN LIFR ZEB1 SPON1 SORCS2 TNXB SEMA3F ATRNL1 CCDC91 PTPRT HLA-DPB2 TFEC SEZ6L CLSTN2 C6orf89 EIF3E COL13A1 NGEF LDB2 FBLN1 SRD5A3 ASS1 DNAJC13 RIT2
TBC1D22A VAMP3 KIAA1217 LIMCH1 DOP1A PRR16 KIF13B MACROD1 GBA3 KIAA1549L SCHIP1 ABCC11 LOC339862 CADM2 AKNAD1 PCDH15 UMODL1 HS3ST4 SERPINB11 GARIN1B RNF5 FBXL13 AGPAT1 CAPN13 HPSE2
KCNB1 NTM IQCJ ASPA GLIS3 ASTN2 SBF2 ELOVL6 ATP6V1E1 LOC728755 TMEM132D UBE2W MAD1L1 LUZP2 LAMA2 MPP2 ZKSCAN2 BCL9 POU5F1 SLC9A9 CTIF ITGB2 CLIC5 MAN2B2 LINC01621
LRP5L CD38 SPTBN1 PADI3 PARD3B SRGAP1 CLOCK SGK1 SLC8A1 CFAP299 NUP160 LYN SLIT1 ARHGAP15 SNCA ANKS1B TOX MTR CCDC174 PDZRN3 UTRN IRAK3 KIF16B ERC2 RELN
NXPH1 ENTREP2 TTN DAB1 KMO SNAP25 PELP1 DCAF4 MICOS10-NBL1 GALNTL6 FAM163A FAM111B SEMA3E CSPP1 LDLRAD4 TRMT9B SGCD ABCC5 FGF6 LINC00578 TMEM165 SAMD3 SEMA4B CFAP61 OSBPL1A
FRMD6 NKAIN3 TBC1D1 TCF19 AGER TAGAP ROS1 ANKS1A PDCL2 GPC6 CHD2 MB21D2 KAT6B APAF1 VWA3B CCDC88C MYPN IKBIP TNC POGLUT2 TAP2 ABCA8 ZFYVE1 CLUL1 GNG2
ARHGAP19 SLC2A5 TCF3 MYO3A VSTM4 RAB6B SLCO1B3 SAXO6 ZNF311 CPM CACHD1 NAALADL2 TEX41 CSMD1 CD36 BRINP3 SULF2 MTMR3 QPCT CFB HSD17B7 NCKAP5 NPAS3 NBEA GDPD4
CCDC85A RBFOX3 HLA-DRA CSF2RB FHIT MARCHF11 SRPK1 LINS1 NRDE2 COL19A1 SLC14A2 TUBD1 HLA-DQA2 MIPEP FERMT1 PDE8A TEK HLA-C ARHGAP18 C15orf32 PLPPR5 SPOCK1 NOS2 NPSR1 DNAH11
COL25A1 CNTNAP5 GRM5 SCUBE3 ITGB6 MINDY3 AGBL4 GRIN3A RAB12 PPP2R2B HLA-DQB2 ISX ANXA11 MYO5B WDR46 IMMP2L SIDT1 SLC1A2 SGCZ DIP2B
